Organism: Homo sapiens
Source: Harmonizome dataset ENCODE Transcription Factor Binding Site Profiles (part 1 of 3)
Set type: transcription factor binding site profile
Association: gene-transcription factor binding site profile associations by binding of transcription factor near transcription start site of gene in cell line
Measurement: transcription factor DNA-binding by ChIP-seq

Genes (6579):
AAAS, AACS, AADAT, AAGAB, AAK1, AAMDC, AAMP, AAR2, AARS2, AARSD1, AATF, ABCA12, ABCA15P, ABCA17P, ABCA3, ABCA5, ABCB10, ABCB7, ABCB8, ABCC10, ABCC11, ABCD1, ABCD3, ABCD4, ABCE1,
ABCF2, ABCF3, ABCG1, ABHD10, ABHD11, ABHD13, ABHD17B, ABHD18, ABHD2, ABI1, ABI2, ABITRAM, ABL1, ABRACL, ABRAXAS1, ABRAXAS2, ABT1, ABTB1, ABTB3, ACAA1, ACAD10, ACAD8, ACADSB, ACAP2, ACAP3,
ACBD3, ACBD5, ACBD6, ACCS, ACD, ACER3, ACIN1, ACLY, ACO2, ACOT13, ACOT4, ACOT7, ACOT8, ACOX1, ACOX3, ACP1, ACP2, ACP3, ACP7, ACSS2, ACSS3, ACTB, ACTL10, ACTL6A, ACTMAP,
ACTN1, ACTN3, ACTN4, ACTR1A, ACTR1B, ACTR2, ACTR3, ACTR6, ACTR8, ACVR1, ACYP1, ACYP2, ADAM10, ADAM17, ADAM8, ADAM9, ADARB1, ADAT1, ADAT2, ADCK1, ADCK5, ADGRE5, ADGRF4, ADGRG1, ADGRG6,
ADIPOR2, ADISSP, ADK, ADO, ADPGK, ADPRM, ADPRS, ADRB1, ADRM1, ADSL, ADSS2, AEN, AFF4, AFG1L, AFG2A, AFG2B, AFG3L2, AFTPH, AGA, AGAP11, AGAP3, AGBL2, AGBL3, AGBL5, AGFG1,
AGFG2, AGGF1, AGL, AGO3, AGPAT1, AHCTF1, AHCYL2, AHDC1, AHI1, AHI1-DT, AHSA1, AHSA2P, AIDA, AIFM1, AIFM2, AIMP1, AIMP2, AIP, AIRIM, AK2, AK3, AK9, AKAP1, AKAP10, AKAP11,
AKAP17A, AKAP8L, AKIP1, AKIRIN1, AKIRIN2, AKR1A1, AKR1E2, AKT1S1, AKTIP, ALAD, ALCAM, ALDH16A1, ALDH6A1, ALDH7A1, ALDOA, ALG1, ALG10, ALG10B, ALG11, ALG13, ALG14, ALG3, ALG5, ALG6, ALG8,
ALKBH1, ALKBH3, ALKBH4, ALKBH5, ALKBH6, ALKBH8, ALMS1, ALOX12P2, ALPK1, ALS2, AMACR, AMD1, AMDHD2, AMIGO3, AMN1, AMOT, AMPD2, ANAPC1, ANAPC10, ANAPC13, ANAPC15, ANAPC16, ANAPC2, ANAPC4, ANAPC5,
ANG, ANGEL1, ANGEL2, ANGPTL5, ANKAR, ANKEF1, ANKHD1, ANKHD1-EIF4EBP3, ANKIB1, ANKMY2, ANKRA2, ANKRD1, ANKRD10, ANKRD11, ANKRD13A, ANKRD13D, ANKRD16, ANKRD17, ANKRD18A, ANKRD18DP, ANKRD2, ANKRD22, ANKRD24, ANKRD27, ANKRD28,
ANKRD31, ANKRD34A, ANKRD37, ANKRD40CL, ANKRD42, ANKRD44, ANKRD46, ANKRD49, ANKS1A, ANKS3, ANKZF1, ANLN, ANO6, ANO9, ANTKMT, ANXA11, ANXA2R, ANXA3, ANXA4, AOPEP, AP1B1, AP1G1, AP1G2, AP1M1, AP1M2,
AP1S1, AP1S2, AP2A1, AP2B1, AP2M1, AP2S1, AP3B1, AP3D1, AP3M1, AP3M2, AP3S1, AP3S2, AP4B1, AP4E1, AP4M1, AP5M1, AP5Z1, APBA3, APBB2, APBB3, APEH, APEX2, APH1A, APH1B, APIP,
APLF, APMAP, APOBEC3B, APOD, APOM, APOO, APPBP2, APPL2, APRT, APTX, AQP11, AQR, ARAF, ARAP1, ARB2A, ARCN1, AREL1, ARF1, ARF3, ARF4, ARF6, ARFGAP1, ARFIP1, ARFIP2, ARFRP1,
ARG2, ARGLU1, ARHGAP1, ARHGAP10, ARHGAP12, ARHGAP18, ARHGAP19, ARHGAP19-SLIT1, ARHGAP22, ARHGAP26, ARHGAP5, ARHGAP5-AS1, ARHGDIA, ARHGEF1, ARHGEF12, ARHGEF18, ARHGEF3, ARHGEF39, ARID1A, ARID2, ARID3B, ARID4A, ARID4B, ARIH1, ARIH2,
ARIH2OS, ARK2N, ARL1, ARL11, ARL13B, ARL14EP, ARL15, ARL16, ARL2, ARL2-SNX15, ARL2BP, ARL4A, ARL5A, ARL5B, ARL6, ARL6IP1, ARL6IP6, ARL8B, ARMC1, ARMC10, ARMC5, ARMC7, ARMC8, ARMCX5, ARMCX5-GPRASP2,
ARMH1, ARMH3, ARNT, ARPC1A, ARPC1B, ARPC2, ARPC3, ARPC4, ARPC4-TTLL3, ARPC5, ARPC5L, ARPP19, ARRDC1-AS1, ARRDC2, ARRDC4, ARSD, ARV1, ASAH1, ASB1, ASB16-AS1, ASB3, ASB6, ASB7, ASB8, ASCC1,
ASCC2, ASF1A, ASF1B, ASH1L, ASH2L, ASNS, ASPHD1, ASPSCR1, ASTE1, ASXL1, ASXL2, ATAD2, ATAD2B, ATAD3A, ATE1, ATF2, ATF4, ATF6, ATF6B, ATF7, ATF7IP, ATF7IP2, ATG101, ATG12, ATG13,
ATG16L1, ATG2B, ATG3, ATG4A, ATG4B, ATG4C, ATG5, ATG7, ATG9A, ATIC, ATM, ATOSA, ATOX1, ATP13A1, ATP13A2, ATP1A1-AS1, ATP1B1, ATP23, ATP2B4, ATP2C2, ATP5F1A, ATP5F1C, ATP5F1D, ATP5F1E, ATP5MC1,
ATP5MC2, ATP5MC3, ATP5MF, ATP5MF-PTCD1, ATP5MG, ATP5MJ, ATP5MK, ATP5PB, ATP5PD, ATP5PF, ATP6AP2, ATP6V0A2, ATP6V0B, ATP6V0D1, ATP6V0E1, ATP6V1C1, ATP6V1D, ATP6V1E1, ATP6V1G2, ATP6V1H, ATP7A, ATP7B, ATP8A1, ATP9A, ATPAF2,
ATPSCKMT, ATR, ATRAID, ATXN1L, ATXN2L, ATXN7L3, ATXN7L3B, AUP1, AURKA, AURKAIP1, AVL9, AXDND1, AXIN1, AZI2, AZIN1, B3GALNT2, B3GALT4, B3GALT6, B3GAT3, B3GNT2, B4GALT1, B9D1, B9D2, BABAM1, BACC1,
BACE1, BACE2, BAD, BAG1, BAG4, BAG5, BAHD1, BAIAP3, BANF1, BANP, BAP1, BAZ1A, BAZ1B, BAZ2A, BBIP1, BBLN, BBS10, BBS12, BBS4, BBS9, BCAP29, BCAP31, BCAR1, BCAS2, BCAS3,
BCAT2, BCDIN3D, BCKDHA, BCL10, BCL2L1, BCL2L12, BCL2L13, BCL2L2, BCL2L2-PABPN1, BCL7B, BCL9L, BCLAF1, BCOR, BCS1L, BDH2, BDNF-AS, BECN1, BEND6, BET1, BET1L, BFAR, BHLHE40, BICDL2, BICDL3P, BIN3,
BIRC2, BIRC6, BIVM, BKGD, BLCAP, BLM, BLNK, BLOC1S1, BLOC1S1-RDH5, BLOC1S2, BLOC1S3, BLOC1S4, BLOC1S5, BLOC1S5-TXNDC5, BLOC1S6, BLTP2, BLZF1, BMP4, BMPR2, BMS1, BMS1P4, BNIP1, BNIP2, BNIP3L, BNIPL,
BOD1, BOD1L1, BOLA1, BOP1, BORA, BORCS5, BORCS6, BORCS7, BORCS7-ASMT, BORCS8, BORCS8-MEF2B, BPGM, BPNT2, BRAP, BRCA1, BRCA2, BRCC3, BRD10, BRD3OS, BRF2, BRI3BP, BRIX1, BRK1, BRMS1, BRMS1L,
BROX, BRPF1, BRWD1, BRWD1-AS1, BRWD3, BSDC1, BSG, BTAF1, BTBD1, BTBD10, BTBD8, BTC, BTD, BTF3, BTF3L4, BTG1, BTN3A3, BTRC, BUB3, BUD13, BUD31, BYSL, BZW1, BZW2, C10orf88,
C11orf24, C11ORF48, C11orf52, C11orf58, C11orf71, C12orf57, C12orf60, C14orf119, C15orf40, C16orf46, C17orf100, C17orf75, C18ORF21, C18orf32, C19orf25, C19orf44, C19orf48P, C19orf53, C19orf73, C1D, C1GALT1, C1GALT1C1, C1orf116, C1orf122, C1orf159,
C1orf174, C1orf220, C1orf50, C1orf52, C1orf53, C1orf56, C1orf74, C1QTNF6, C22orf23, C22orf46P, C2CD2L, C2CD3, C2CD5, C2orf15, C2orf42, C2orf68, C2orf76, C3orf18, C3orf38, C4orf33, C4orf46, C5orf15, C5orf22, C5orf34, C5orf63,
C6orf120, C6orf52, C6orf89, C7orf25, C8orf33, C8orf44, C8orf44-SGK3, C8orf48, C8orf76, C8orf82, C9orf40, C9orf43, C9orf72, C9orf78, C9orf85, CA5BP1, CAAP1, CAB39, CAB39L, CABIN1, CABLES2, CACNA1S, CACNB3, CACTIN, CACYBP,
CAGE1, CALCOCO1, CALHM2, CALM2, CALM3, CALR3, CALU, CAMK2D, CAMKMT, CAMLG, CAMP, CAMTA1, CAMTA2, CAND1, CANT1, CANX, CAP1, CAPN1, CAPN10, CAPN15, CAPZA1, CAPZB, CARD19, CARD8, CARD8-AS1,
CARD9, CARF, CARMIL1, CARS1, CARS2, CASC2, CASKIN2, CASP2, CASP4, CASP6, CASP8, CASP8AP2, CAST, CASTOR1, CATSPERD, CATSPERG, CBFA2T2, CBFB, CBLB, CBLL1, CBR4, CBS, CBX3, CBX8, CC2D1B,
CCAR1, CCAR2, CCDC102B, CCDC107, CCDC117, CCDC12, CCDC121, CCDC122, CCDC124, CCDC126, CCDC134, CCDC137, CCDC14, CCDC142, CCDC15, CCDC150, CCDC157, CCDC159, CCDC163, CCDC171, CCDC174, CCDC18, CCDC184, CCDC191, CCDC24,
CCDC25, CCDC28A, CCDC32, CCDC39, CCDC47, CCDC50, CCDC51, CCDC59, CCDC6, CCDC61, CCDC7, CCDC71, CCDC71L, CCDC77, CCDC82, CCDC83, CCDC85B, CCDC9, CCDC90B, CCDC97, CCM2, CCNA2, CCNB1, CCNB1IP1, CCNC,
CCND1, CCND3, CCNDBP1, CCNG1, CCNG2, CCNH, CCNI, CCNK, CCNL1, CCNL2, CCNO, CCNT1, CCNT2, CCNYL1, CCP110, CCPG1, CCR1, CCT2, CCT3, CCT4, CCT5, CCT6A, CCT6A2P, CCT6B, CCT7,
CCT8, CCZ1, CCZ1B, CD164, CD2BP2, CD46, CD55, CD63, CD9, CDC123, CDC16, CDC20, CDC23, CDC25B, CDC26, CDC27, CDC37, CDC37L1, CDC40, CDC42, CDC42BPG, CDC42EP4, CDC42SE1, CDC45, CDC50A,
CDC50B, CDC5L, CDC7, CDC73, CDCA2, CDCA3, CDCA5, CDCA8, CDH1, CDIN1, CDIPT, CDK1, CDK10, CDK11A, CDK11B, CDK12, CDK13, CDK17, CDK18, CDK19, CDK20, CDK2AP2, CDK4, CDK5, CDK5RAP1,
CDK5RAP2, CDK5RAP3, CDK6, CDK7, CDK8, CDK9, CDKAL1, CDKL3, CDKN2AIP, CDKN3, CDNF, CDS1, CEBPZ, CELSR3, CENPC, CENPF, CENPK, CENPL, CENPN, CENPO, CENPP, CENPQ, CENPT, CENPW, CEP104,
CEP120, CEP126, CEP135, CEP15, CEP152, CEP162, CEP164, CEP170, CEP192, CEP20, CEP290, CEP295, CEP350, CEP41, CEP44, CEP55, CEP57, CEP57L1, CEP63, CEP76, CEP83, CEP89, CEP95, CEP97, CERS5,
CERT1, CES2, CETN2, CETN4P, CFAP119, CFAP20, CFAP251, CFAP263, CFAP298, CFAP36, CFAP410, CFAP418, CFAP52, CFAP53, CFAP57, CFAP61, CFAP68, CFDP1, CFL1, CFLAR, CGAS, CGGBP1, CGN, CGRRF1, CHAMP1,
CHCHD1, CHCHD2, CHCHD3, CHCHD4, CHCHD5, CHCHD7, CHD1L, CHD4, CHD8, CHD9, CHEK2, CHERP, CHFR, CHKB, CHKB-CPT1B, CHM, CHMP1A, CHMP1B, CHMP2A, CHMP2B, CHMP3, CHMP4A, CHMP4B, CHMP4C, CHMP5,
CHORDC1, CHP1, CHPF, CHPF2, CHRAC1, CHTF8, CHTOP, CHUK, CHURC1, CHURC1-FNTB, CIAO1, CIAO2A, CIAO2B, CIAO3, CIAPIN1, CIB1, CIB3, CIDECP1, CILK1, CIMIP5, CIP2A, CIPC, CIRSR, CISD1, CISH,
CKAP2L, CKS1B, CKS2, CLASP1, CLASRP, CLCC1, CLCN2, CLCN3, CLCN6, CLDN12, CLDN3, CLDN7, CLDND1, CLDND2, CLEC11A, CLEC16A, CLHC1, CLINT1, CLK2, CLN3, CLN5, CLNS1A, CLP1, CLPB, CLPP,
CLPSL1, CLPTM1, CLPTM1L, CLPX, CLSTN1, CLTA, CLTC, CLUHP3, CMC1, CMC2, CMC4, CMSS1, CMTR2, CNDP2, CNEP1R1, CNKSR1, CNOT1, CNOT10, CNOT11, CNOT12, CNOT2, CNOT3, CNOT4, CNOT7, CNOT8,
CNOT9, CNPPD1, CNPY1, CNPY2, CNPY3, CNST, CNTROB, COA1, COA4, COA5, COA6, COA7, COA8, COASY, COG1, COG2, COG3, COG4, COG5, COG6, COG7, COG8, COIL, COMMD1, COMMD10,
COMMD2, COMMD4, COMMD5, COMMD6, COMMD8, COMMD9, COP1, COPA, COPB1, COPB2, COPE, COPG1, COPG2, COPS2, COPS3, COPS4, COPS5, COPS7A, COPS8, COPS9, COPZ1, COQ10B, COQ3, COQ4, COQ5,
COQ6, COQ7, COQ8A, COQ8B, COQ9, CORO1B, CORO1C, CORO2B, COX10, COX11, COX14, COX15, COX16, COX17, COX19, COX20, COX4I1, COX5A, COX5B, COX6A1, COX6B1, COX6C, COX7A2, COX7A2L, COX7C,
COX8A, COXFA4L2, CPAP, CPEB2, CPEB3, CPEB4, CPLANE2, CPLX2, CPNE1, CPOX, CPPED1, CPS1, CPSF1, CPSF3, CPSF4, CPSF7, CPT2, CRABP1, CRACR2B, CRADD, CRB3, CRBN, CRCP, CREB1, CREB3,
CREB3L2, CREB3L4, CREBRF, CREBZF, CRELD1, CREM, CRIP2, CRIPT, CRISP3, CRKL, CRLS1, CRNDE, CROT, CRTC2, CRYM, CRYZ, CRYZL1, CSAD, CSDE1, CSKMT, CSNK1A1, CSNK1D, CSNK1E, CSNK1G1, CSNK1G2,
CSNK1G3, CSNK2A1, CSNK2A2, CSRP1, CST3, CST6, CSTF1, CSTF2, CSTF2T, CSTF3, CSTPP1, CTCF, CTDNEP1, CTDP1, CTDSP1, CTDSP2, CTDSPL2, CTF1, CTNNB1, CTNNBIP1, CTNNBL1, CTNS, CTR9, CTSC, CTSD,
CTSO, CTTN, CTTNBP2NL, CTU1, CUEDC1, CUEDC2, CUL2, CUL3, CUL4A, CUL7, CUL9, CUTA, CUTC, CWC15, CWC22, CWC25, CWC27, CWF19L1, CWF19L2, CXorf38, CXorf58, CXXC1, CYB561, CYB561A3, CYB561D1,
CYB561D2, CYB5B, CYB5D1, CYB5D2, CYB5R4, CYBA, CYBC1, CYCS, CYLD, CYP1B1, CYP20A1, CYP4V2, CYREN, CYRIB, CYSRT1, CYTH2, CZIB, D2HGDH, DAGLB, DALRD3, DANCR, DAP3, DAPK3, DARS1, DARS2,
DAZAP2, DBF4, DBF4B, DBI, DBIL5P, DBNL, DBP, DBR1, DBT, DCAF1, DCAF10, DCAF11, DCAF12, DCAF13, DCAF15, DCAF16, DCAF17, DCAF4, DCAF5, DCAF6, DCAF7, DCAF8, DCAKD, DCBLD2, DCK,
DCLRE1A, DCLRE1B, DCLRE1C, DCP1A, DCP1B, DCP2, DCPH1, DCTN2, DCTN3, DCTN4, DCTN5, DCTN6, DCTPP1, DCUN1D2, DCUN1D3, DCUN1D4, DCUN1D5, DDA1, DDB1, DDB2, DDIAS, DDIT3, DDOST, DDRGK1, DDX1,
DDX10, DDX18, DDX19A, DDX19B, DDX20, DDX21, DDX23, DDX24, DDX25, DDX27, DDX28, DDX31, DDX39A, DDX39B, DDX3X, DDX41, DDX42, DDX46, DDX47, DDX49, DDX5, DDX50, DDX51, DDX54, DDX55,
DDX56, DDX59, DDX60L, DECR1, DEDD, DEDD2, DEF6, DEK, DELE1, DEMA1, DENND1B, DENND2B, DENND6B, DENR, DEPDC4, DEPDC5, DERL1, DERL2, DESI2, DET1, DFFA, DFFB, DGKE, DGUOK, DHCR24,
DHDDS, DHFR, DHFR2, DHODH, DHPS, DHRS1, DHRS12, DHRS7, DHTKD1, DHX15, DHX29, DHX30, DHX33, DHX34, DHX36, DHX37, DHX38, DHX40, DHX57, DHX8, DIABLO, DIAPH1, DIDO1, DIMT1, DIPK2A,
DIS3, DIS3L2, DISC1, DKC1, DKFZP434J0226, DLAT, DLD, DLEU2, DLG1, DLG2, DLGAP5, DLST, DLX4, DMAC1, DMAC2, DMAC2L, DMAP1, DMRT2, DMRTA1, DMTF1, DMXL1, DMXL2, DNAAF10, DNAAF19, DNAAF2,
DNAAF4-CCPG1, DNAAF5, DNAAF8, DNAAF9, DNAH3, DNAH6, DNAH7, DNAI1, DNAI4, DNAI7, DNAJA1, DNAJA2, DNAJA3, DNAJB1, DNAJB11, DNAJB12, DNAJB14, DNAJB6, DNAJB9, DNAJC1, DNAJC10, DNAJC13, DNAJC14, DNAJC15, DNAJC16,
DNAJC17, DNAJC19, DNAJC2, DNAJC21, DNAJC22, DNAJC25, DNAJC25-GNG10, DNAJC4, DNAJC5, DNAJC7, DNAJC9, DNAJC9-AS1, DNAL1, DNASE2, DNLZ, DNM1L, DNM2, DNMT1, DNPEP, DNTTIP1, DNTTIP2, DOC2GP, DOCK4, DOCK8, DOCK8-AS1,
DOK7, DOP1A, DORIP1, DPAGT1, DPH2, DPH3, DPM1, DPM2, DPM3, DPP3, DPP8, DPP9, DPY19L3, DPY19L4, DPYD, DR1, DRC3, DRC4, DRC8, DRG2, DROSHA, DSCC1, DSTYK, DTL, DTNBP1,
DTWD1, DTX3L, DTYMK, DUS2, DUS3L, DUS4L, DUSP11, DUSP12, DUSP14, DUSP16, DUSP18, DUSP19, DUSP23, DUSP28, DUSP5, DUSP6, DUT, DXO, DYNC1I2, DYNC1LI1, DYNC2I2, DYNC2LI1, DYNLRB1, DYNLRB2, DYNLT2,
DYRK1B, DZANK1, DZIP3, E2F2, E2F3, E2F4, E2F6, E2F7, E2F8, E4F1, EAF1, EAF2, EAPP, EARS2, EBAG9, EBNA1BP2, ECD, ECE2, ECH1, ECHDC1, ECHDC2, ECI1, ECSIT, EDC3, EDC4,
EDEM1, EDEM2, EDEM3, EDN1, EDRF1, EEA1, EED, EEF1A1, EEF1AKMT1, EEF1B2, EEF1E1, EEF1E1-BLOC1S5, EEF1G, EEF2, EEF2K, EEFSEC, EFCAB11, EFCAB14, EFCAB6, EFCAB7, EFEMP2, EFHC1, EFL1, EFTUD2, EGR1,
EGR3, EHD1, EHD3, EHD4, EHMT1, EIF1, EIF1AD, EIF1B, EIF2A, EIF2AK1, EIF2AK3, EIF2B1, EIF2B2, EIF2B3, EIF2B4, EIF2B5, EIF2D, EIF2S1, EIF2S2, EIF2S3, EIF3D, EIF3E, EIF3F, EIF3G, EIF3H,
EIF3I, EIF3K, EIF3L, EIF3M, EIF4A1, EIF4A2, EIF4B, EIF4E, EIF4E2, EIF4EBP1, EIF4EBP2, EIF4G1, EIF5, EIF5A, EIF5A2, EIF5B, EIF6, EIPR1, ELAC1, ELAC2, ELF1, ELF3, ELK4, ELL, ELMO3,
ELMOD2, ELMOD3, ELOC, ELOF1, ELOVL1, ELP1, ELP2, ELP3, ELP5, ELP6, EMB, EMC1, EMC3, EMC4, EMC6, EMC7, EMC8, EMC9, EME1, EME2, EMG1, EML6, EMP2, EMSY, ENC1,
ENDOG, ENDOV, ENO1, ENO1-AS1, ENOX2, ENTPD3-AS1, ENTPD7, ENTR1, ENTREP2, ENY2, EOLA1, EOLA2, EP300, EP400, EPB41L1, EPB41L4A-AS1, EPB41L5, EPC2, EPCIP-AS1, EPG5, EPHA2, EPM2A, EPM2AIP1, EPN1, EPN3,
EPS8L2, ERAL1, ERBB2, ERBIN, ERC1, ERC2, ERCC1, ERCC3, ERCC4, ERCC5, ERCC6, ERCC6L2, ERCC6L2-AS1, ERG28, ERGIC2, ERGIC3, ERH, ERI1, ERI2, ERICH1, ERICH6, ERLEC1, ERLIN2, ERMARD, ERN1,
ERO1B, ERP29, ERP44, ERV3-1, ERVK13-1, ERVMER34-1, ESCO1, ESCO2, ESF1, ESR2, ESRP1, ESRP2, ESS2, ESYT1, ESYT2, ETAA1, ETF1, ETFA, ETFB, ETFDH, ETFRF1, ETV1, ETV3, ETV6, EVI5L,
EWSR1, EXD1, EXD2, EXD3, EXO1, EXOC1, EXOC2, EXOC3, EXOC3-AS1, EXOC3L1, EXOC4, EXOC5, EXOC7, EXOC8, EXOG, EXOSC1, EXOSC3, EXOSC4, EXOSC5, EXOSC6, EXOSC8, EXOSC9, EXTL2, EYA3, F11R,
FAABTP, FAAP100, FAAP24, FADD, FAF1, FAF2, FAHD1, FAM110A, FAM110C, FAM111A, FAM114A2, FAM117B, FAM120A, FAM120AOS, FAM120B, FAM120C, FAM13B, FAM149B1, FAM151B, FAM156A, FAM161B, FAM168A, FAM174A, FAM174C, FAM177A1,
FAM184A, FAM185A, FAM201A, FAM204A, FAM20B, FAM218A, FAM219A, FAM221A, FAM222A, FAM227B, FAM229B, FAM234A, FAM32A, FAM43A, FAM50B, FAM53B, FAM53C, FAM76B, FAM78A, FAM86C1P, FAM89A, FAM8A1, FAM91A1, FAN1, FANCB,
FANCC, FANCD2, FANCF, FANCG, FANCI, FANCL, FANCM, FANK1, FARSA, FASTKD1, FASTKD3, FASTKD4, FASTKD5, FAU, FBF1, FBH1, FBL, FBXL12, FBXL13, FBXL15, FBXL17, FBXL19, FBXL19-AS1, FBXL4, FBXL6,
FBXL8, FBXL9P, FBXO11, FBXO15, FBXO16, FBXO22, FBXO24, FBXO25, FBXO27, FBXO28, FBXO31, FBXO32, FBXO33, FBXO34, FBXO36, FBXO38, FBXO4, FBXO45, FBXO46, FBXO48, FBXO5, FBXO7, FBXO8, FBXO9, FBXW11,
FBXW2, FBXW4, FBXW7, FBXW9, FCF1, FCHSD1, FCHSD2, FCSK, FDFT1, FDPS, FDX2, FDXACB1, FDXR, FEM1A, FEM1B, FEN1, FER, FER1L4, FERMT2, FERRY3, FFAR2, FGD6, FGFR1OP2, FHIP1B, FHOD1,
FIBP, FICD, FIG4, FIMP1, FIP1L1, FIRRM, FIS1, FIZ1, FKBP14, FKBP15, FKBP1A, FKBP1A-SDCBP2, FKBP2, FKBP3, FKBP7, FKBPL, FKTN, FLAD1, FLCN, FLJ21408, FLJ30679, FLJ33534, FLJ37035, FLNB, FLVCR1,
FLVCR1-DT, FMC1, FMN1, FMO4, FMO5, FMO9P, FNBP1L, FNBP4, FNDC3A, FNDC8, FNTA, FNTB, FOSB, FOXA3, FOXD2, FOXH1, FOXN2, FOXO3, FOXRED1, FPGS, FPGT, FPGT-TNNI3K, FRA10AC1, FRG1, FRG1BP,
FRK, FRMD6-AS1, FRMD8, FRRS1, FRS2, FRYL, FSAF1, FSD1L, FSIP1, FTSJ3, FUBP1, FUBP3, FUCA1, FUCA2, FUNDC1, FUNDC2, FUS, FUT2BP, FUT8, FUZ, FYCO1, FYRD1, FZD1, FZD5, FZD7,
FZR1, G2E3, G3BP1, G3BP2, G6PC3, G6PD, GABARAP, GABARAPL2, GABPA, GABPB1, GABPB1-IT1, GABPB2, GADD45B, GADD45G, GAK, GALE, GALK1, GALK2, GALNT3, GALNT4, GALNT7, GAN, GANC, GAPVD1, GAR1,
GARRE1, GARS1, GAS5, GATAD1, GATAD2A, GATAD2B, GATB, GATC, GATD3, GBA1, GBA1LP, GBA2, GBE1, GBF1, GCA, GCC1, GCC2, GCDH, GCFC2, GCH1, GCLC, GCSH, GDAP1, GDAP2, GDE1,
GDF9, GDI2, GDPGP1, GEMIN4, GEMIN6, GEMIN8, GEMIN8P4, GEN1, GET1, GET4, GFM1, GFM2, GFOD2, GFPT1, GGA1, GGA3, GGCT, GGCX, GGPS1, GGT7, GHDC, GHITM, GID4, GID8, GIGYF2,
GIN1, GINS1, GINS2, GINS3, GIPC1, GIT2, GJD3, GLA, GLB1L, GLCCI1, GLCE, GLE1, GLG1, GLI4, GLIPR1L2, GLOD5, GLRX2, GLRX3, GLRX5, GLS2, GLT8D1, GLUD1, GLYCTK, GM2A, GMEB1,
GMFB, GMIP, GMNN, GMPPA, GMPPB, GMPR2, GMPS, GNA12, GNAI2, GNAI3, GNAO1-AS1, GNB2, GNG12, GNG3, GNG5, GNL2, GNL3, GNL3L, GNPAT, GNPTG, GNRHR2, GNS, GOLGA1, GOLGA2, GOLGA3,
GOLGA5, GOLGA7, GOLGA7B, GOLGA8B, GOLGB1, GOLIM4, GOLM2, GOLPH3, GOLPH3L, GOLT1A, GOLT1B, GON4L, GON7, GOPC, GORAB, GORASP1, GORASP2, GOSR1, GOSR2, GOT1, GPAA1, GPALPP1, GPAM, GPAT4, GPATCH11,
GPATCH2, GPATCH2L, GPATCH4, GPATCH8, GPBP1, GPBP1L1, GPD2, GPKOW, GPN1, GPN2, GPR107, GPR108, GPR137, GPR155, GPR160, GPR32, GPR35, GPR39, GPR87, GPRC5C, GPS2, GPX8, GRB2, GRB7, GRHL1,
GRHL2, GRIK5, GRIPAP1, GRK4, GRK6, GRM1, GRN, GRPEL1, GRPEL2, GRSF1, GRWD1, GSE1, GSK3A, GSK3B, GSPT1, GSS, GSTCD, GSTK1, GSTM4, GSTO1, GSTO2, GSTP1, GSTZ1, GTF2A1, GTF2A2,
GTF2B, GTF2E1, GTF2E2, GTF2F1, GTF2F2, GTF2H1, GTF2H3, GTF3A, GTF3C1, GTF3C2, GTF3C3, GTF3C4, GTF3C5, GTF3C6, GTPBP10, GTPBP2, GTPBP4, GTPBP8, GTSE1, GTSE1-DT, GUCD1, GUF1, GUK1, GUSB, GUSBP1,
GUSBP4, GXYLT1, GYS1, H1-4, H2AC11, H2AC12, H2AC17, H2AC20, H2AC21, H2AC6, H2AX, H2AZ1, H2AZ2, H2BC11, H2BC12, H2BC17, H2BC21, H2BC4, H2BC5, H2BC9, H3-3B, H3C1, H3C11, H3C12, H3C6,
H3C7, H4C1, H4C13, H4C16, H4C3, H4C4, H4C5, H4C8, H6PD, HACD2, HACL1, HAGH, HAPSTR1, HARBI1, HARS1, HARS2, HAT1, HAUS1, HAUS2, HAUS3, HAUS4, HAUS5, HAUS6, HAUS7, HAUS8,
HAX1, HBP1, HCCS, HCFC1, HCFC1R1, HCG18, HCST, HDAC1, HDAC10, HDAC4, HDAC6, HDAC8, HDDC2, HDDC3, HDGF, HDGFL2, HDHD2, HDLBP, HEATR1, HEATR5B, HEATR6, HEBP2, HECTD1, HECTD2, HECTD3,
HELB, HELQ, HEMK1, HERC3, HERC4, HERPUD1, HERPUD2, HES1, HEXA, HEXA-AS1, HEXIM1, HEXIM2, HGS, HHAT, HIBADH, HIBCH, HIF1AN, HIGD1A, HIGD2A, HIGD2B, HIKESHI, HINFP, HINT3, HIP1R, HIPK1

Gene set: ELF1_MCF-7_hg19_2
